Organism: Xenopus tropicalis
Source: Gene Ontology annotations
Aspect: biological process
Evidence codes: IBA biological aspect of ancestor; IEA electronic annotation

Genes annotated directly (1):
- pdzd8 (PDZ domain containing 8): acts upstream of or within, IEA | involved in, IBA

GO term: obsolete mitochondrion-endoplasmic reticulum membrane tethering
OBSOLETE. The attachment of a mitochondrion and an endoplasmic reticulum via molecular tethers that physically bridge their respective membranes and attach them to each other. The tethering may facilitate exchange of metabolites between the organelles.
Identifier: GO:1990456
